# Weill-Marchesani syndrome 1

Organism: Rattus norvegicus
Source: Rat Genome Database disease ontology annotations
Evidence codes: ISO sequence orthology

A Weill-Marchesani syndrome that has material basis in homozygous or compound heterozygous mutation in the ADAMTS10 gene on chromosome 19p13.

Genes annotated directly (2):
- Adamts10 (ADAM metallopeptidase with thrombospondin type 1 motif, 10): ISO from OMIM; ISO from ClinVar PMID:15368195
- Ltbp2 (latent transforming growth factor beta binding protein 2): ISO from ClinVar

Identifier: DOID:0061273
Synonyms: ADAMTS10-RELATED CONDITION; WMS1
Parent terms: is a Weill-Marchesani syndrome; is a autosomal recessive disease
